Organism: Drosophila melanogaster
Source: FlyBase phenotype annotations (phenotypic class, or the anatomical structure affected)

Genes whose perturbation gives this phenotype (4):
- abd-A (abdominal A): abd-A<hs.PS> PMID:16049114
- Axn (Axin): Axn<127> PMID:28827348
- Kr (Kruppel): Kr<1> (anterior, embryonic stage)
- tsh (teashirt): tsh<R6> PMID:9431813; tsh<8> PMID:9431813

Further genes annotated to more specific terms (296):
14-3-3epsilon, ab, Abd-B, Abd-B::Dfd, Abi, Abl, ACC, Amph, aop, aos, ap, Arl6IP1, arm, atk, ato, babo, barr, bcd, beat-Ia, beta4GalNAcTA, blow, bocks, boss, brk, bsd,
btd, btn, btv, byn, Ca-alpha1D, caps, Cdk1, Cdk4, Cdk5alpha, cdm, cher, Chro, ckn, Cln7, cnc, comm, Con, Cont, cora, csw, ct, cta, CycE, CycG, Cyp4g1,
cype, D, DAAM, Dad, daw, DCP2, DENR, dome, dos, dpp, dpr10, Dr, drk, drl, dsh, Dsp1, Dyb, E(z), east, EcR, Egfr, egh, en, EndoGI, esg,
eve, exd, Fas3, Fmr1, fog, foi, for, form3, frac, fs(2)mel2, fs(2)mel4, ftz, ftz-f1, gcm, Ge-1, Git, Gli, GluRIIA, Gp93, Grip, gsb, gsb-n, gt, Gug, gus,
Gyc76C, haf, ham, hb, HGTX, hh, hkb, hoip, hop, how, hry, Hsc70-4, hth, htl, iav, if, inaE, Ino80, insc, ix, KaiR1D, kermit, klar, kn, koi,
kon, ksr, l(3)88EFh, l(3)neo38, LanA, LanB1, Lar, Lim3, LIMK1, lmd, lmgA, lms, lola, lost, lqf, Mad, mam, mbc, Mef2, mib2, Mical, mir-1, mir-8, mir-92b, Mmp1,
Mmp2, Mon1, Mp, Myb, myo, mys, N, nanos, nau, Ndg, nej, NetA, NetB, ninaE, ninaG, nkd, Nlg2, nocte, Nrg, Nrx-IV, NT1, nub, numb, oc, odd,
Oli, org-1, Ostgamma, otk, Pak, pav, pbl, Pc, pck, Pcl, Pdh, pdm2, Pen, ph-p, pinta, Pka-R2, Pkg21D, PlexA, PlexB, plum, pnt, pon, por, Poxm, Poxn,
prd, pros, ptc, Ptp52F, Ptp69D, Ptp99A, put, pyr, Raf, Ras85D, rdhB, ReepA, repo, Rfx, rho, Rho1, RhoGAPp190, rib, rictor, robo1, rump, run, salm, santa-maria, SCAR,
Sce, Scm, scw, sd, Sec5, SelR, Sema1a, Sema2a, sgg, SH3PX1, shakB, shg, shi, shot, side, sing, sli, slou, slp1, slp2, Smn, smo, Smox, sns, Sol1,
Sos, spdo, spen, spi, Stacl, Stat92E, stau, stc, Su(dpp)YE10, svp, sxc, syd, tey, ths, Tig, tin, tkv, tn, tok, tor, tra2, trh, trio, trk, trn,
trol, tsl, ttk, tum, tup, tutl, Ubx, unc-104, unc-13, unc-5, upd2, vah, vari, vcg, vg, vn, vnd, vvl, wg, zfh1, zip

Phenotype: larval abdomen
Any abdomen of the larva.
Identifier: FBbt:00001746
Parent terms: is a abdomen; is a larval tagma
Child terms with annotated genes: abdominal larval oenocyte group (18); larval abdominal segment (288); larval telson (13); larval abdominal sensillum (10); larval abdominal nerve (80); hypodermal muscle of larval abdomen (111)
